Transcription factor: ZNF467 (zinc finger protein 467) (part 2 of 3)
Species: Homo sapiens
Database: TFLink, small- and large-scale evidence

Targets, continued:
GPR137B, GPR146, GPR153, GPR158, GPR160, GPR161, GPR19, GPR20, GPR21, GPR35, GPR4, GPR55, GPR6, GPR63, GPR85, GPRASP2, GPRC5A, GPRC5C, GPRIN1, GPS1, GPS2, GPSM1, GPSM2, GPSM3, GPT,
GPX1, GPX4, GPX8, GRAMD1A, GRAMD1B, GRAMD1C, GRAMD2A, GRAMD2B, GRAMD4, GRB10, GRB14, GRB7, GRHL1, GRHL3, GRHPR, GRID1, GRIFIN, GRIK5, GRIN1, GRIN2A, GRINA, GRIP1, GRIP2, GRK2, GRK3,
GRK6, GRM3, GRM8, GRN, GRP, GRPEL2, GRWD1, GSAP, GSC, GSE1, GSG1, GSK3A, GSK3B, GSN, GSPT1, GSPT2, GSS, GSTA4, GSTM2, GSTO1, GSTZ1, GTF2A2, GTF2B, GTF2E2, GTF2F1,
GTF2H1, GTF2H4, GTF2I, GTF2IRD1, GTF3C1, GTF3C2, GTF3C3, GTF3C4, GTF3C6, GTPBP1, GTPBP2, GTPBP3, GTPBP4, GUCY1A1, GUCY2D, GULP1, GVQW3, GXYLT1, GXYLT2, GYS1, H1-0, H2AZ1, H2BC26, H2BC4, H2BC5,
H3-3A, H3C1, H4C1, H6PD, HACD1, HADHA, HADHB, HAGHL, HAND2, HAP1, HAPLN2, HAPLN3, HAPSTR1, HARS2, HAS2, HAS3, HAUS4, HAUS6, HAUS7, HAUS8, HBM, HBP1, HBS1L, HCFC1, HCFC1R1,
HCFC2, HCRTR1, HDAC1, HDAC10, HDAC2, HDAC3, HDAC5, HDAC7, HDAC8, HDAC9, HDDC2, HDGF, HDGFL2, HDGFL3, HDHD3, HDIP1, HDLBP, HEATR1, HECTD1, HECTD2, HECTD3, HECW1, HECW2, HEG1, HELB,
HELQ, HEMK2, HERC3, HERC4, HERC5, HERPUD1, HES1, HES7, HEXB, HEXD, HEXIM1, HEXIM2, HEY1, HEY2, HGS, HHAT, HHIP, HHIPL2, HIBADH, HIBCH, HIC1, HID1, HIKESHI, HILPDA, HINT1,
HINT3, HIP1R, HIPK1, HIPK2, HIPK3, HIRA, HIVEP2, HIVEP3, HJURP, HJV, HK1, HK2, HLA-A, HLA-B, HLA-C, HLA-DMA, HLA-DPA1, HLA-DPB1, HLA-DQA1, HLA-F, HLCS, HMBS, HMCES, HMCN1, HMCN2,
HMG20A, HMGA1, HMGA2, HMGB1, HMGCLL1, HMGCS1, HMGN1, HMGN2, HMGN4, HMGXB4, HMX2, HMX3, HNF1B, HNRNPA0, HNRNPA2B1, HNRNPA3, HNRNPC, HNRNPD, HNRNPF, HNRNPH1, HNRNPH2, HNRNPL, HNRNPLL, HNRNPR, HNRNPU,
HNRNPUL1, HNRNPUL2, HNRNPUL2-BSCL2, HOGA1, HOMER1, HOMER2, HOMER3, HOOK3, HOPX, HOXA10, HOXA11, HOXA13, HOXA2, HOXA3, HOXA4, HOXA6, HOXA7, HOXA9, HOXB13, HOXB2, HOXB3, HOXB5, HOXB6, HOXB8, HOXB9,
HOXC10, HOXC12, HOXC13, HOXC4, HOXC5, HOXC6, HOXC8, HOXC9, HOXD11, HOXD3, HP1BP3, HPCAL4, HPDL, HPF1, HPGD, HPRT1, HPS4, HPS5, HPS6, HPSE, HR, HRC, HRCT1, HRH2, HRH3,
HRK, HS2ST1, HS3ST1, HS3ST3A1, HS3ST3B1, HS3ST5, HS6ST3, HSCB, HSD11B1L, HSD11B2, HSD17B11, HSD17B12, HSD17B14, HSD17B4, HSD3B7, HSDL1, HSF1, HSP90AA1, HSP90AB1, HSP90B1, HSPA12A, HSPA13, HSPA1A, HSPA1B, HSPA2,
HSPA8, HSPB1, HSPB6, HSPB7, HSPB9, HSPBP1, HSPD1, HSPE1, HTR1B, HTR3A, HTR6, HTRA1, HUNK, HUS1, HUWE1, HYCC1, HYCC2, IBA57, IBTK, ICA1, ICAM4, ICAM5, ICE1, ICE2, ID2,
IDE, IDH1, IDH3A, IDI1, IDNK, IDS, IER2, IER5, IFFO1, IFI27L2, IFI30, IFI35, IFI6, IFITM10, IFITM2, IFNAR1, IFNAR2, IFNGR2, IFNLR1, IFRD1, IFT25, IFT56, IFT70A, IFT74, IFT80,
IFTAP, IGBP1, IGDCC4, IGF2BP1, IGF2BP2, IGF2BP3, IGFALS, IGFBP2, IGFBP5, IGFBP6, IGFLR1, IGLV1-47, IGLV6-57, IGSF21, IGSF22, IGSF3, IGSF8, IGSF9, IKBIP, IKBKB, IKBKG, IKZF2, IKZF4, IKZF5, IL10RB,
IL11, IL11RA, IL12A, IL17RA, IL17RB, IL17RC, IL18BP, IL18R1, IL23A, IL2RG, IL32, IL4I1, IL4R, IL5, IL5RA, IL6, IL6ST, ILDR1, ILF3, ILK, IMMP1L, IMMP2L, IMP4, IMPA2, IMPDH1,
INAFM1, INAVA, INCA1, ING1, ING2, ING5, INHA, INHBA, INHBC, INHBE, INKA2, INO80, INO80C, INPP1, INPP5A, INPP5F, INPP5K, INPPL1, INSC, INSM1, INSR, INSYN1, INSYN2A, INSYN2B, INTS10,
INTS11, INTS13, INTS3, INTS4, INTS5, INTS6, INTS7, IP6K3, IPO11, IPO13, IPO4, IPO5, IPO8, IQANK1, IQCH, IQSEC1, IQSEC2, IQUB, IRAK1, IRAK2, IREB2, IRF2, IRF2BP1, IRF2BP2, IRF2BPL,
IRF3, IRF9, IRGC, IRS1, IRS2, IRS4, IRX3, IRX4, IRX5, ISG20, ISG20L2, ISL2, ISLR2, IST1, ISY1, ISYNA1, ITFG1, ITFG2, ITGA1, ITGA11, ITGA2, ITGA3, ITGA5, ITGA6, ITGA7,
ITGA8, ITGAE, ITGAV, ITGB1, ITGB3, ITGB3BP, ITGB4, ITGB5, ITGB6, ITK, ITLN1, ITPK1, ITPKC, ITPR1, ITPR2, ITPR3, ITPRID2, ITPRIP, ITPRIPL2, ITSN1, IVNS1ABP, IWS1, IZUMO1, IZUMO4, JADE1,
JADE2, JADE3, JAG1, JAK1, JAK2, JAKMIP2, JAM2, JARID2, JAZF1, JDP2, JKAMP, JMJD1C, JMJD4, JMJD6, JMJD7, JMJD8, JOSD1, JOSD2, JPH1, JPH2, JPH3, JPH4, JPT1, JPT2, JRK,
JRKL, JUN, JUNB, JUND, JUP, KALRN, KANK1, KANK2, KANSL1, KANSL1L, KANSL2, KARS1, KASH5, KAT2A, KAT2B, KAT5, KAT6A, KAT6B, KAT8, KATNAL1, KATNAL2, KATNB1, KAZALD1, KAZN, KBTBD11,
KBTBD2, KBTBD3, KCNA1, KCNA2, KCNA3, KCNA5, KCNAB2, KCNB1, KCNB2, KCNC1, KCNC3, KCNC4, KCND1, KCND2, KCND3, KCNG3, KCNH2, KCNH3, KCNH4, KCNH6, KCNIP2, KCNIP3, KCNJ11, KCNJ2, KCNJ4,
KCNJ5, KCNJ5-AS1, KCNJ8, KCNK1, KCNK12, KCNK2, KCNK5, KCNMA1, KCNN1, KCNN2, KCNN3, KCNQ1, KCNQ2, KCNQ4, KCNS3, KCNT1, KCNT2, KCNV1, KCP, KCTD1, KCTD14, KCTD15, KCTD17, KCTD2, KCTD3,
KCTD5, KCTD7, KCTD8, KCTD9, KDELR1, KDF1, KDM1A, KDM2A, KDM2B, KDM3A, KDM4A, KDM4B, KDM5A, KDM5B, KDM5C, KDSR, KEAP1, KHDC1, KHDRBS1, KHNYN, KHSRP, KIAA0040, KIAA0232, KIAA0513, KIAA0930,
KIAA1143, KIAA1217, KIAA1328, KIAA1549, KIAA1586, KIAA1671, KIAA1958, KIAA2012, KICS2, KIDINS220, KIF13A, KIF13B, KIF14, KIF15, KIF18B, KIF1A, KIF21A, KIF25, KIF26A, KIF3B, KIF3C, KIF4A, KIF5A, KIF6, KIF7,
KIFBP, KIFC1, KIFC2, KIFC3, KIRREL1, KIRREL2, KIRREL3, KISS1, KIT, KITLG, KIZ, KLC4, KLF10, KLF16, KLF3, KLF4, KLF6, KLHDC10, KLHDC3, KLHDC4, KLHDC7A, KLHDC8A, KLHDC8B, KLHDC9, KLHL13,
KLHL14, KLHL2, KLHL20, KLHL21, KLHL22, KLHL23, KLHL25, KLHL27, KLHL30, KLHL32, KLHL42, KLHL7, KLHL8, KLHL9, KLK1, KLK15, KLLN, KLRG2, KMT2A, KMT2B, KMT2C, KMT2D, KMT2E, KMT5A, KMT5C,
KNDC1, KNL1, KNOP1, KNSTRN, KNTC1, KPNA1, KPNA2, KPNA3, KPNA4, KPNA6, KPNB1, KRAS, KREMEN1, KREMEN2, KRI1, KRIT1, KRT13, KRT15, KRT18, KRT19, KRT7, KRT8, KRT80, KRT81, KRTCAP2,
KRTCAP3, KRTDAP, KSR1, KSR2, L1CAM, L2HGDH, L3HYPDH, L3MBTL3, LACC1, LACTB, LAD1, LAGE3, LAMA4, LAMA5, LAMB1, LAMB2, LAMB3, LAMC3, LAMTOR2, LAMTOR4, LAMTOR5, LANCL1, LANCL2, LAPTM4A, LARGE1,
LARGE2, LARP1, LARP1B, LARP4, LARP6, LARS1, LARS2, LASP1, LATS1, LAYN, LBR, LBX1, LCA5L, LCK, LCMT2, LCN8, LCNL1, LCOR, LCORL, LCP1, LDB1, LDB3, LDHB, LDHD, LDLRAD3,
LDLRAD4, LDLRAP1, LEF1, LEFTY1, LEKR1, LEMD1, LENG8, LEPR, LEPROT, LETM2, LETMD1, LFNG, LGALS1, LGALS2, LGALS8, LGALSL, LGI1, LGI2, LGI3, LGI4, LGMN, LGR4, LGR6, LHFPL2, LHFPL3,
LHFPL4, LHFPL6, LHX1, LHX2, LHX4, LHX6, LHX9, LIFR, LIG1, LIMA1, LIMCH1, LIMD2, LIMK2, LIN28B, LIN52, LIN54, LIN7A, LIN7B, LIN7C, LINC02961, LINC03040, LINGO1, LINS1, LIPT1, LITAF,
LLGL1, LLGL2, LMAN1, LMBR1, LMBR1L, LMBRD1, LMBRD2, LMCD1, LMF1, LMF2, LMNA, LMNB1, LMNTD2, LMO1, LMO3, LMO4, LMO7, LMTK3, LNP1, LNPEP, LNX2, LOC400499, LOC645967, LOC730098, LONP1,
LONRF1, LOX, LOXL1, LOXL2, LOXL3, LPAR1, LPAR3, LPCAT1, LPCAT4, LPGAT1, LPIN3, LPXN, LRATD2, LRBA, LRCH1, LRCH4, LRFN3, LRFN4, LRIG2, LRP1, LRP10, LRP11, LRP12, LRP3, LRP5,
LRP6, LRP8, LRRC1, LRRC19, LRRC20, LRRC23, LRRC27, LRRC28, LRRC37B, LRRC4, LRRC41, LRRC42, LRRC47, LRRC49, LRRC4B, LRRC52, LRRC59, LRRC63, LRRC71, LRRC74B, LRRC8B, LRRC8C, LRRC8D, LRRC8E, LRRC9,
LRRCC1, LRRK2, LRRN1, LRSAM1, LRTM2, LRTOMT, LSG1, LSM1, LSM11, LSM14A, LSM14B, LSM3, LSM5, LSR, LTA4H, LTAP1, LTB4R2, LTBP3, LTBP4, LTBR, LTC4S, LTK, LTN1, LUC7L, LUC7L2,
LUC7L3, LUZP1, LXN, LY6G6C, LY6G6D, LY6G6E, LYL1, LYN, LYPD1, LYPD5, LYPLA1, LYPLA2, LYRM1, LYSMD2, LYSMD3, LYSMD4, LZTS2, LZTS3, MACF1, MACROH2A1, MACROH2A2, MAD2L1BP, MAD2L2, MADCAM1, MADD,
MAF, MAFA, MAFB, MAFF, MAFG, MAFK, MAGED1, MAGI1, MAGI2, MAGI3, MAGIX, MAGOH, MAGOHB, MAK, MAK16, MALT1, MAML3, MAMSTR, MAN1A1, MAN1A2, MAN2B1, MAN2B2, MAN2C1, MANEA, MANEAL,
MANSC1, MAP1B, MAP1LC3B, MAP1LC3C, MAP1S, MAP2K1, MAP2K2, MAP2K5, MAP2K6, MAP2K7, MAP3K1, MAP3K10, MAP3K11, MAP3K12, MAP3K13, MAP3K15, MAP3K20, MAP3K21, MAP3K3, MAP3K6, MAP3K7, MAP3K8, MAP3K9, MAP4K1, MAP4K3,
MAP4K4, MAP4K5, MAP7D1, MAP9, MAPDA, MAPK10, MAPK11, MAPK12, MAPK14, MAPK1IP1L, MAPK3, MAPK4, MAPK7, MAPK8IP1, MAPK8IP3, MAPKAPK3, MAPKBP1, MAPT, MARCHF1, MARCHF4, MARCHF5, MARCHF6, MARCHF7, MARCHF8, MARCHF9,
MARCKS, MARK1, MARK2, MARK3, MARS1, MARVELD1, MARVELD2, MASP2, MAST1, MAST4, MASTL, MAT1A, MAT2A, MATCAP2, MATK, MATN1, MATN2, MATN4, MATR3, MAVS, MAX, MAZ, MB, MBD2, MBD3L1,
MBD5, MBD6, MBNL2, MBOAT1, MBOAT2, MBOAT7, MBTD1, MBTPS2, MC1R, MCAM, MCC, MCCC1, MCCC2, MCF2L, MCF2L2, MCIDAS, MCL1, MCM3, MCM3AP, MCM9, MCMBP, MCRIP2, MCRS1, MCTP1, MCTS1,
MDC1, MDFIC, MDGA1, MDH1, MDM2, MDM4, MDN1, ME1, ME2, MEAF6, MEAK7, MECOM, MECP2, MECR, MED1, MED12, MED12L, MED13, MED13L, MED14, MED15, MED17, MED18, MED23, MED24,
MED25, MED29, MED31, MED8, MEF2A, MEF2B, MEF2C, MEF2D, MEGF11, MEGF6, MEGF8, MEIS1, MEIS2, MEIS3, MEMO1, MEN1, MEOX1, MEST, MET, METAP1, METAP2, METRN, METTL1, METTL13, METTL15,
METTL16, METTL18, METTL21A, METTL23, METTL4, METTL6, METTL9, MEX3A, MEX3B, MEX3C, MFAP4, MFGE8, MFN1, MFSD6, MGA, MGAT1, MGAT4A, MGAT4B, MGAT5B, MGLL, MGP, MGST2, MIB1, MIB2, MICAL2,
MICAL3, MICALL1, MICOS13, MICU1, MICU3, MIDEAS, MIDN, MIEF1, MIEF2, MIEN1, MIF4GD, MIGA1, MIGA2, MINAR1, MINDY1, MINDY3, MINK1, MIR9-1HG, MISO1, MITD1, MITF, MKLN1, MKNK1, MKNK2, MLEC,
MLF2, MLKL, MLLT1, MLLT10, MLLT3, MLLT6, MLST8, MLX, MLXIPL, MMAA, MMAB, MMACHC, MMADHC, MMD, MME, MMGT1, MMP11, MMP16, MMP19, MMP2, MMP24, MMP24OS, MMP25, MMRN2, MMS22L,
MMUT, MNAT1, MND1, MNMIP1, MNT, MNX1, MOB1A, MOB1B, MOB3A, MOB3C, MOB4, MOCS1, MOK, MON1A, MON1B, MORC4, MORF4L1, MORF4L2, MORN3, MOSMO, MOSPD1, MOV10, MOXD1, MPC2, MPG,
MPHOSPH8, MPI, MPLKIP, MPND, MPP1, MPP2, MPP3, MPPE1, MPPED2, MPST, MPZ, MRC2, MREG, MRFAP1L1, MRM1, MRM3, MROH1, MRPL11, MRPL16, MRPL2, MRPL20, MRPL21, MRPL22, MRPL24, MRPL30,
MRPL38, MRPL39, MRPL40, MRPL41, MRPL44, MRPL45, MRPL46, MRPL52, MRPL53, MRPL9, MRPS11, MRPS14, MRPS18B, MRPS18C, MRPS2, MRPS21, MRPS23, MRPS26, MRPS27, MRPS31, MRPS33, MRPS35, MRPS7, MRTFA, MRTFB,
MSANTD2, MSC, MSGN1, MSH2, MSH3, MSH5, MSI1, MSI2, MSL1, MSL2, MSL3, MSMP, MSN, MSRB1, MSX1, MT-CYB, MT-ND4, MT-ND4L, MT2A, MTA1, MTA2, MTA3, MTAP, MTARC1, MTCL1,
MTCL2, MTCL3, MTERF2, MTERF4, MTF1, MTF2, MTFR1L, MTG1, MTHFD1L, MTHFR, MTHFSD, MTMR1, MTMR10, MTMR3, MTMR4, MTMR7, MTOR, MTPAP, MTPN, MTR, MTRES1, MTRF1, MTRF1L, MTSS2, MTUS1,
MTUS2, MTX1, MTX3, MUC22, MUC3A, MUS81, MVK, MXD4, MXI1, MXRA7, MXRA8, MYADM, MYB, MYBL1, MYBPC2, MYBPHL, MYC, MYCBP2, MYCBPAP, MYCN, MYH10, MYH11, MYH14, MYH9, MYL11,
MYL6, MYL6B, MYLIP, MYLK, MYLK3, MYMX, MYO10, MYO15A, MYO15B, MYO18A, MYO19, MYO1A, MYO1B, MYO1C, MYO1F, MYO3A, MYO5B, MYO5C, MYO7A, MYO9A, MYOCD, MYOF, MYOG, MYOM1, MYOM2,
MYOM3, MYOZ3, MYPOP, MYRF, MYRIP, MZF1, MZT2A, MZT2B, N4BP1, N4BP2, N4BP2L1, N4BP3, NAA38, NAA50, NAALAD2, NAB1, NAB2, NABP1, NABP2, NACA, NACC2, NADK2, NADSYN1, NAGA, NAGK,
NAGLU, NAMPT, NANOS1, NANOS3, NAP1L1, NAP1L4, NAPB, NAPEPLD, NAPRT, NARF, NASP, NAT10, NAT16, NAT9, NAV1, NAV2, NAXE, NBEA, NBEAL1, NBEAL2, NBL1, NBN, NBPF1, NBPF11, NCAM1,
NCAPD3, NCAPG, NCAPG2, NCAPH, NCAPH2, NCBP2, NCBP2AS2, NCBP3, NCCRP1, NCK1, NCKAP1L, NCKAP5L, NCKIPSD, NCLN, NCOA1, NCOA2, NCOA6, NCOA7, NCOR1, NCOR2, NCS1, NCSTN, NDC80, NDEL1, NDNF,
NDRG1, NDRG2, NDRG4, NDST1, NDST2, NDST4, NDUFA1, NDUFA10, NDUFA3, NDUFAB1, NDUFAF1, NDUFAF3, NDUFAF4, NDUFAF5, NDUFAF6, NDUFAF8, NDUFB1, NDUFB11, NDUFB2, NDUFB4, NDUFB9, NDUFC1, NDUFC2, NDUFC2-KCTD14, NDUFS1,
NDUFS2, NDUFS5, NDUFS7, NDUFS8, NDUFV1, NDUFV2, NDUFV3, NEBL, NECAB2, NECAB3, NECAP2, NECTIN1, NECTIN2, NECTIN3, NECTIN4, NEDD4, NEDD4L, NEDD8, NEDD8-MDP1, NEFL, NEFM, NEGR1, NEIL1, NEK10, NEK6,
NELFCD, NELFE, NELL2, NEMP1, NEO1, NES, NEU3, NEURL1, NEURL2, NEUROD1, NEUROD2, NEXN, NF1, NF2, NFASC, NFAT5, NFATC1, NFATC2, NFATC4, NFE2, NFE2L2, NFIA, NFIB, NFIC, NFIL3,
NFIX, NFKB1, NFKB2, NFKBIA, NFKBIB, NFKBID, NFKBIL1, NFKBIZ, NFRKB, NFX1, NFXL1, NFYA, NFYC, NGEF, NGFR, NGLY1, NHLRC4, NHS, NHSL1, NHSL2, NHSL3, NID1, NID2, NIM1K, NINJ1,
NIP7, NIPAL4, NIPSNAP3A, NIT1, NKAIN1, NKAIN2, NKAPD1, NKG7, NKIRAS1, NKIRAS2, NKTR, NKX2-1, NKX2-2, NKX2-5, NKX3-1, NKX6-1, NLGN1, NLGN2, NLN, NLRC5, NLRP1, NLRX1, NMD3, NME2, NME3,
NMRK1, NMRK2, NMT1, NNMT, NNT, NOD1, NOL10, NOL12, NOL4, NOL4L, NOL7, NOL8, NOLC1, NOM1, NONO, NOP10, NOP16, NOP2, NOS3, NOSIP, NOTCH1, NOVA1, NOX5, NOXA1, NPAS1,
NPAS2, NPAS3, NPAT, NPBWR2, NPDC1, NPEPPS, NPHP4, NPHS1, NPLOC4, NPM1, NPNT, NPPB, NPPC, NPRL2, NPRL3, NPTN, NPTX1, NPW, NPY1R, NQO2, NR0B2, NR1D2, NR1H2, NR1H3, NR2C2,
NR2E1, NR2F1, NR2F2, NR3C1, NR3C2, NR4A1, NR4A2, NR4A3, NRAS, NRCAM, NRDC, NRDE2, NREP, NRF1, NRG1, NRG2, NRIP1, NRL, NRM, NRN1, NRN1L, NRP1, NRP2, NRSN1, NRSN2,
NRTN, NRXN2, NSD1, NSD2, NSD3, NSDHL, NSG1, NSG2, NSL1, NSMCE1, NSMCE2, NSMCE4A, NSMF, NSRP1, NSUN2, NSUN4, NSUN6, NT5C, NT5DC2, NTAN1, NTAQ1, NTM, NTMT1, NTMT2, NTN1,
NTN4, NTRK1, NTRK2, NTS, NTSR1, NUAK1, NUB1, NUBP1, NUCB1, NUCB2, NUDT11, NUDT12, NUDT14, NUDT15, NUDT19, NUDT21, NUDT4, NUDT4B, NUDT5, NUDT6, NUDT8, NUF2, NUFIP2, NUMA1, NUP107,
NUP153, NUP155, NUP160, NUP205, NUP214, NUP43, NUP54, NUP62, NUP85, NUP93, NUP98, NUPR1, NUS1, NUTF2, NUTM1, NXF1, NXN, NXNL2, NXPH4, NXT1, NYAP1, NYNRIN, OARD1, OAS3, OAT,
OAZ1, OAZ3, OBSCN-AS1, OBSL1, OCC1, OCIAD1, OCLN, ODAD2, ODAD3, ODF2, ODF2L, OFD1, OGA, OGDH, OGFOD3, OGFR, OGFRL1, OGG1, OGT, OLA1, OLFM1, OLFM2, OLFML2B, OLIG1, OLIG2,
OMA1, ONECUT2, OPA1, OPA3, OPHN1, OPRL1, OPTN, ORAI3, ORC2, ORC3, ORC4, ORC6, ORMDL1, ORMDL2, ORMDL3, OS9, OSBPL11, OSBPL1A, OSBPL2, OSBPL3, OSBPL5, OSBPL6, OSBPL7, OSBPL8, OSBPL9,
OSCAR, OSCP1, OSER1, OSGEP, OSGIN1, OSGIN2, OSMR, OSR1, OSR2, OST4, OSTF1, OSTM1, OSTN, OTOG, OTUB1, OTUD1, OTUD3, OTUD4, OTUD5, OTUD7A, OTUD7B, OTULINL, OTX1, OVCA2, OXLD1,
OXNAD1, OXR1, OXSM, OXTR, P2RX4, P2RX5, P2RY6, P3H1, P3H2, P3H3, P3H4, PA2G4, PAAF1, PABIR1, PABIR2, PABIR3, PABPC1, PACC1, PACRGL, PACSIN1, PACSIN3, PAF1, PAFAH1B1, PAFAH1B2, PAFAH1B3,
PAICS, PAIP1, PAIP2, PAIP2B, PAK1, PAK2, PAK3, PAK4, PAK5, PAK6, PALD1, PALLD, PALM2AKAP2, PALM3, PALS1, PALS2, PAM, PAMR1, PAN2, PAN3, PANK1, PANK2, PANK3, PANK4, PANO1,
PAOX, PAPLN, PAPOLA, PAPSS1, PAPSS2, PAQR4, PAQR5, PAQR7, PAQR9, PARD3, PARD6B, PARL, PARN, PARP1, PARP10, PARP11, PARP12, PARP14, PARP16, PARP2, PARP4, PARP6, PARP8, PARP9, PASK,
PATJ, PATZ1, PAWR, PAX2, PAX3, PAX6, PAX9, PAXBP1, PAXX, PBK, PBRM1, PBX1, PBX2, PBX3, PBX4, PBXIP1, PCBD1, PCBD2, PCBP2, PCBP4, PCCA, PCCB, PCDH12, PCDH18, PCDH7,
PCDH9, PCDHAC2, PCDHB2, PCDHGA11, PCDHGC3, PCGF1, PCGF2, PCID2, PCIF1, PCK2, PCMTD1, PCMTD2, PCNT, PCNX2, PCNX3, PCNX4, PCOLCE, PCP4L1, PCSK2, PCSK4, PCSK5, PCTP, PCYOX1L, PDCD10, PDCD2L,
PDCD4, PDCL3, PDE10A, PDE11A, PDE1A, PDE1B, PDE2A, PDE3A, PDE4B, PDE4D, PDE4DIP, PDE5A, PDE6D, PDE8A, PDE8B, PDE9A, PDGFA, PDGFB, PDGFC, PDGFRA, PDGFRB, PDIA4, PDK2, PDLIM1, PDLIM2,
PDLIM7, PDP1, PDP2, PDPK1, PDS5A, PDS5B, PDSS1, PDXDC1, PDXK, PDZD11, PDZD2, PDZD8, PEA15, PEAK1, PEAK3, PEBP4, PEG10, PELI3, PELO, PELP1, PEMT, PEPD, PER1, PES1, PET100,
PEX11A, PEX11B, PEX11G, PEX12, PEX13, PEX14, PEX39, PEX5, PEX6, PFAS, PFDN1, PFDN2, PFDN5, PFKFB3, PFKFB4, PFKL, PFKM, PFKP, PFN1, PGAP1, PGAP2, PGBD2, PGBD5, PGCKA1, PGF,
PGGT1B, PGM1, PGM2, PGM2L1, PGPEP1, PGRMC1, PGRMC2, PHACTR2, PHACTR4, PHB2, PHC1, PHC2, PHC3, PHF1, PHF11, PHF12, PHF19, PHF21A, PHF21B, PHF23, PHF3, PHF7, PHF8, PHGDH, PHKB,
PHKG2, PHLDA3, PHLDB1, PHLDB3, PHLPP1, PHOSPHO1, PHPT1, PHYH, PHYHD1, PHYHIPL, PI16, PI4KA, PI4KB, PIANP, PIAS2, PIAS3, PIBF1, PICALM, PICK1, PIDD1, PIERCE1, PIEZO1, PIF1, PIGC, PIGF,
PIGL, PIGM, PIGO, PIGP, PIGQ, PIGU, PIGW, PIGZ, PIH1D2, PIK3AP1, PIK3C2B, PIK3CA, PIK3CB, PIK3CD, PIK3R1, PIK3R2, PIK3R6, PILRA, PIM1, PIM3, PIMREG, PIP4K2A, PIP4K2B, PIP4P1, PIP4P2,
PIP5K1B, PIP5KL1, PIPOX, PISD, PITHD1, PITPNA, PITPNB, PITPNC1, PITPNM1, PITRM1, PITX1, PITX2, PIWIL4, PJA1, PJA2, PKD1L2, PKD2L1, PKIB, PKIG, PKM, PKMYT1, PKN1, PKN2, PKN3, PKNOX2,
PKP2, PKP4, PLA2G4B, PLA2G6, PLAA, PLAC1, PLAGL1, PLAU, PLAUR, PLCB2, PLCB4, PLCD3, PLCG1, PLCG2, PLCXD1, PLD1, PLD2, PLD3, PLEC, PLEKHA2, PLEKHA3, PLEKHA4, PLEKHA5, PLEKHA6, PLEKHA7,
PLEKHB1, PLEKHF1, PLEKHG2, PLEKHG3, PLEKHG4, PLEKHG4B, PLEKHG5, PLEKHG6, PLEKHH1, PLEKHH3, PLEKHJ1, PLEKHO1, PLEKHO2, PLGRKT, PLIN3, PLIN5, PLK1, PLK2, PLK3, PLK4, PLLP, PLOD1, PLOD3, PLP1, PLP2,
PLPBP, PLPP3, PLPP4, PLPP5, PLPP6, PLPPR1, PLPPR2, PLS1, PLS3, PLSCR1, PLSCR4, PLXDC1, PLXDC2, PLXNA4, PLXNB1, PLXNB2, PLXNB3, PLXNC1, PMAIP1, PMEL, PMEPA1, PMF1, PMM1, PMM2, PMP22,
PMPCA, PMS1, PMVK, PNCK, PNKD, PNKP, PNMA2, PNP, PNPLA6, PNPLA7, PNPLA8, PNPO, PNRC1, PNRC2, POC1B, POC5, PODNL1, POFUT1, POFUT2, POFUT4, POGK, POGLUT1, POGLUT2, POGZ, POLD1,
POLD2, POLD4, POLE, POLE3, POLE4, POLG, POLG2, POLH, POLK, POLM, POLR1B, POLR1D, POLR1G, POLR2A, POLR2C, POLR2H, POLR2I, POLR2M, POLR3A, POLR3D, POLR3F, POLR3GL, POLR3H, POLR3K, POMGNT1,
POMP, POMT1, POMT2, PON2, POP4, POP7, POR, PORCN, POU2AF3, POU2F1, POU2F2, POU3F1, POU3F2, POU3F3, POU4F2, POU4F3, POU6F1, POU6F2, PPA1, PPAN, PPARG, PPARGC1A, PPARGC1B, PPAT, PPCDC,
PPDPF, PPEF1, PPFIA1, PPFIA2, PPFIA3, PPFIA4, PPFIBP1, PPFIBP2, PPHLN1, PPIA, PPIE, PPIG, PPIL6, PPM1A, PPM1B, PPM1H, PPM1J, PPM1L, PPOX, PPP1CB, PPP1CC, PPP1R10, PPP1R12A, PPP1R12B, PPP1R12C,
PPP1R13B, PPP1R13L, PPP1R14B, PPP1R14C, PPP1R15B, PPP1R16A, PPP1R18, PPP1R1A, PPP1R1B, PPP1R3B, PPP1R3D, PPP1R3E, PPP1R3F, PPP1R42, PPP1R7, PPP1R8, PPP1R9A, PPP1R9B, PPP2CA, PPP2CB, PPP2R1A, PPP2R1B, PPP2R2A, PPP2R2C, PPP2R2D,
PPP2R3B, PPP2R3C, PPP2R5A, PPP2R5B, PPP2R5C, PPP2R5E, PPP3CA, PPP3CC, PPP3R1, PPP4R1, PPP4R2, PPP4R4, PPP5C, PPP6R2, PPP6R3, PPT1, PPT2, PRAC1, PRAC2, PRADC1, PRAG1, PRAME, PRC1, PRCC, PRCD,
PRDM1, PRDM12, PRDM15, PRDM16, PRDM4, PRDM6, PRDM8, PRDM9, PRDX1, PRDX2, PRDX4, PRELID1, PRELID3A, PRELP, PREP, PRH1, PRICKLE1, PRICKLE2, PRICKLE4, PRKAA1, PRKAA2, PRKAG1, PRKAG2, PRKAR1A, PRKAR1B,
PRKAR2B, PRKCA, PRKCB, PRKCE, PRKCG, PRKCH, PRKCSH, PRKCZ, PRKD1, PRKD2, PRKG1, PRKG2, PRKRIP1, PRLHR, PRM3, PRMT1, PRMT5, PRMT7, PRNP, PROCA1, PROCR, PROKR1, PRORP, PROS1, PROSER1,
PROSER3, PROX1, PROZ, PRPF38A, PRPF38B, PRPF4, PRPF40A, PRPF40B, PRPS1, PRPS2, PRPSAP1, PRPSAP2, PRR11, PRR12, PRR14, PRR15, PRR29, PRR35, PRR4, PRR5, PRR5L, PRR7, PRRC2B, PRRG1, PRRG2,
PRRT1, PRRT2, PRRX1, PRRX2, PRSS16, PRSS22, PRSS23, PRSS27, PRSS33, PRSS35, PRSS36, PRSS51, PRTFDC1, PRTG, PRX, PRXL2A, PRXL2B, PRXL2C, PSAP, PSCA, PSD, PSD2, PSEN1, PSENEN, PSIP1,
PSMA4, PSMA5, PSMB10, PSMB3, PSMB8, PSMB9, PSMC2, PSMC5, PSMD10, PSMD3, PSMD4, PSMD9, PSME2, PSME3, PSME3IP1, PSMF1, PSMG2, PSMG4, PSORS1C1, PSPC1, PSPH, PSRC1, PSTK, PSTPIP2, PTBP1,
PTCD1, PTCD3, PTCH1, PTEN, PTGER1, PTGER2, PTGES, PTGES3, PTGES3L, PTGFRN, PTGIR, PTGIS, PTGR2, PTGR3, PTGS2, PTHLH, PTK2, PTK2B, PTK6, PTK7, PTMA, PTMS, PTOV1, PTP4A1, PTP4A2,
PTPA, PTPMT1, PTPN12, PTPN13, PTPN14, PTPN18, PTPN21, PTPN23, PTPN4, PTPN6, PTPN9, PTPRA, PTPRB, PTPRD, PTPRF, PTPRG, PTPRH, PTPRJ, PTPRK, PTPRM, PTPRN, PTPRS, PTPRU, PTX3, PUM1,
PUM2, PUM3, PURA, PURB, PURG, PUS1, PUS10, PUSL1, PVALB, PVR, PWWP2A, PWWP2B, PXMP2, PXN, PYCR1, PYCR2, PYCR3, PYGL, PYGM, PYGO2, PYM1, PYROXD1, PYROXD2, PYY, QKI,
QPRT, QRFPR, QRSL1, QTMAN, R3HDM1, R3HDM2, RAB10, RAB11A, RAB11FIP1, RAB11FIP2, RAB11FIP3, RAB11FIP4, RAB12, RAB13, RAB1A, RAB22A, RAB23, RAB27A, RAB28, RAB29, RAB2B, RAB30, RAB31, RAB34, RAB35
